Organism: Homo sapiens
Source: miEAA, miRWalk GO mature

microRNAs (3):
hsa-miR-1-3p hsa-miR-26b-5p hsa-miR-335-5p

microRNA set: GO0005000 vasopressin receptor activity
